# drinking behavior

Organism: Bos taurus
Source: Gene Ontology annotations
Aspect: biological process
Evidence codes: IEA electronic annotation; ISS sequence or structural similarity

The specific behavior of an organism relating to the intake of liquids, especially water.

Genes annotated directly (3):
- APLN (apelin): involved in, ISS
- EN1 (engrailed homeobox 1): involved in, IEA
- TMEM63B (transmembrane protein 63B): involved in, IEA

Identifier: GO:0042756
Synonyms: drinking behaviour
Parent terms: is a feeding behavior
